Organism: Homo sapiens
Source: Harmonizome dataset DISEASES Text-mining Gene-Disease Association Evidence Scores
Set type: disease
Association: gene-disease associations from automated text-mining of biomedical literature
Measurement: association by text-mining

Genes (567):
ACE, NPPA, REN, NPPB, AVP, MME, EDN1, BMPR2, DNAH8, PLN, ADM, ALB, TNF, NR3C2, KNG1, TNNT2, NPPC, EDNRA, SHF, TNNI3, CRP, NPR1, ATP2A2, INS, UTS2,
GUCY2C, IL6, ADCY2, AQP2, ADRB1, ETV3, CTF1, PLAT, NPY, NOS3, VMAC, ERBB2, MYH6, CASQ2, PDE5A, MGAM, EFS, CASQ1, CYP11B2, ADRB2, AGT, IGF1, AFG2A, RYR2, TTR,
AMPD1, MMP2, SOD2, FBXL20, PDE3A, GJA1, AGTR1, UTS2R, CYTIP, TNFRSF1B, NANP, TGFB1, TRIP12, MLX, NPR3, ITGA2B, TIMP1, CMA1, MMP9, ACOT2, PIK3C2A, PTGIR, AVPR2, CDK5RAP1, PTH,
MMP1, CALCA, TTN, POMC, YME1L1, VWF, HEY2, SELP, AMH, ATL3, F2, POPDC2, PPARG, MGP, IL1B, MB, SERPINC1, ADCY6, AOC3, EGFR, AQP6, GPX5, GPX4, ECE1, DBH,
CORIN, FBXO32, GPX1, GCG, PLG, FBN1, PTGS2, CYP2C9, GJC1, TIMP4, UCN2, MYBPC3, YIPF1, DDAH1, PPARA, LDHAL6B, SLC34A2, PRKG1, CAT, DMD, IGLV2-8, EPO, LEP, CST3, AOC2,
LDHA, AAAS, UCN, BBS2, F3, AQP7, SLC6A4, PPIG, SLC6A2, ERAS, NUP85, LDHAL6A, GHRL, TF, RLN1, MYH7, ATP2C1, RYR1, GRK2, RAMP2, VASP, IL10, LDHC, GAPDH, SLC8A1,
GNAQ, AKT1, PAPLN, POPDC3, GOT2, EPHA4, F8, SGCD, HMGCR, OR13C4, ADORA1, IL1RN, SLC5A4, RBMS2, KMT2A, CASP3, CS, GJA5, CD34, DECR1, PTP4A1, PDE3B, KCNC4, RNF128, CCDC27,
ELP1, IGLV3-9, ATP11A, UCN3, NPTXR, ACVRL1, ATP5PF, ACE2, LCN2, VKORC1, CCL2, SLIT2, THBD, REM2, MANEAL, CKM, CYGB, INTS11, PPBP, SERPINE1, RNASEH2A, JUN, ALPG, ALPP, ALPL,
PRB3, EDNRB, PITX1, TRDN, ACTC1, CCN2, C16orf82, UCP3, TH, KIR2DL4, LDHB, AQP3, UBR5, TAC1, OGDH, CXCL8, DSC3, PRRC2A, MLC1, FN1, SELE, OR4F29, PPAN-P2RY11, P2RY11, DPP4,
TIMP2, BAX, OR10R2, PCLAF, NHS, FCF1, PLD2, PHOX2B, CREM, LARS1, RAC2, TPM1, G6PC3, TOP1MT, NOTCH1, CD4, FABP3, FGD1, FTH1, FTL, ICAM1, MMP3, CCNA2, HBA2, GATA4,
NPS, BTNL9, PPARD, MDH2, ANKRD1, VCAM1, CALM1, AQP1, CSF3, DSCR4, TNFRSF1A, ALDH2, MDH1, PDK4, UQCRH, TPTE, CAVIN4, IL2, GOT1, CD79A, TXN, PI16, DCT, BMP8B, SLC4A1,
CALM3, CALM2, CALCRL, ZFPM2, B2M, CRHR2, SLC25A19, BMP2K, RIPK4, CCL3, UTS2B, HAVCR1, CDK11A, FBLIM1, PPP1R1A, SMAD2, OBSL1, MSTN, DUOX1, MYL2, EIF2AK4, CYP2D7, P2RX1, ACOT7, RPL13A,
RAMP3, LOX, CYP2D6, PIDD1, TFPI, LOXL3, POPDC1, DUOX2, CYB5R4, ADA, CFH, UBAP1, IGFBP3, SAMD4B, DSE, XPR1, HCN4, VCL, IL18, CLTC, HEY1, NOX4, SHD, HMOX1, CYB5R5,
MYLK, ACKR5, PF4, ACO2, CD151, CYB5R1, PDZK1IP1, PPIF, ERF, RXFP4, NME2, UBE2V2, NDUFS7, CAV1, AGXT2, CYP1A2, FOS, IGLV1-36, MEGF6, DAND5, MYBPC2, OR10T2, AIRE, PCP2, CA5B,
AATF, TAOK1, CYB5R2, P4HA2, OPN3, AQP8, CRYAB, OR10K1, METTL13, FGF23, NOS2, ZBTB48, CD63, LCK, TRIM37, MYBPC1, HAMP, TBCD, LINS1, SLC25A5, TMC6, MMP14, VEGFA, ADRA2C, KLF6,
GDF1, HBA1, VDR, KCNJ2, GNA15, PNPLA2, CPB1, F9, MED13L, CYP2C19, GPANK1, RXFP3, GDF11, CAPN2, BMP4, GDF15, RGS6, ATP2A1, RETN, PER1, IRX4, MAPT, CKB, S100A5, SMAD6,
EXOC2, IPO7, BMP2, RCN1, CKAP4, HOXB2, MAP2K5, HOXB6, GRP, PDE9A, TGFBR2, NCR3, RTN4, CYP4A11, OSTM1, CAST, TRPC6, FNDC3A, HOXA5, ID1, TGFBR3, CAMP, BMP1, HMGB2, ACTA2,
SMAD4, TCIRG1, IKBKG, CLCN7, LHB, GRAP2, ACVR2A, HOXB7, LIMK1, CYCS, RFC2, SERPINF2, BMP7, ATP6V0A2, CYP2J2, NDUFB9, ACVR1, PDLIM1, ARHGEF12, DYNLT1, CFL1, PDGFA, FLNB, MAOA, GZMM,
TRPC3, HLA-DRB1, HMGA2, CENPB, PROS1, RACK1, KAT8, INTU, FKBP1A, MADD, ALOX5, SPINK5, PTGIS, CYBRD1, GDF5, SMUG1, SPSB1, TNFRSF11A, RPSA, KCNAB2, NDP, HTRA2, HLA-C, CYP2C8, STAT5A,
LBR, EPHX2, RPAP3, NSUN2, PVALB, APEH, TAB1, LPCAT2, FSTL1, STAT5B, WASH7P, BMP6, WASHC1, WASH6P, NONO, VIP, IRF7, MPG, THBS4, CYBA, KLHL17, VPS13D, NRG1, MEA1, MIR22,
LGALS3, ACAP3, ABCB6, SLC6A6, FHL2, FBN2, PC, SLC52A3, MPO, SFTPC, SLC34A1, MAP3K5, FOXF1, SOX18, SELENON, NDUFS2, IRF3, TBK1, SIM2, HSPA1B, ROCK1P1, RHOA, ITGB8, VEGFB, GPER1,
MMP8, THEM5, SMOX, CYB5R3, TPM3, SLC11A2, ITGB6, ROCK1, MMP7, SFTPA1, ITGB7, PPP3R1, ATG7, GZMB, HSPB7, PPARGC1A, MTSS1, CCN1, FOXO3, CYS1, ANKS1A, FUT3, EGLN3, PAOX, HBG2,
SERPIND1, NFATC1, BNIP3, ISG20, F5, CHKA, MMP10, TICAM2, ATG5, SERPINA1, HLA-DMA, STAB2, ADIPOR2, SLC17A5, SCARB2, GYPE, GCDH

Gene list: congestive heart failure
A heart disease that is characterized by any structural or functional cardiac disorder that impairs the ability of the heart to fill with or pump a sufficient amount of blood throughout the body. (Human Disease Ontology, DOID_6000)
